substrate localization to autophagosome (GO:0061753)
Homo sapiens, miEAA, GO Annotations indirect mature

microRNAs (36):
- hsa-miR-1296-3p
- hsa-miR-6849-3p
- hsa-miR-150-5p
- hsa-miR-4786-3p
- hsa-miR-195-5p
- hsa-miR-15b-5p
- hsa-miR-6729-3p
- hsa-miR-214-5p
- hsa-miR-6845-5p
- hsa-miR-331-3p
- hsa-miR-338-3p
- hsa-miR-30a-5p
- hsa-miR-497-5p
- hsa-miR-3194-5p
- hsa-miR-6858-3p
- hsa-miR-296-5p
- hsa-miR-874-5p
- hsa-miR-6762-5p
- hsa-miR-222-3p
- hsa-miR-324-5p
- hsa-miR-7843-3p
- hsa-miR-128-2-5p
- hsa-miR-1227-5p
- hsa-miR-34a-5p
- hsa-miR-6810-3p
- hsa-miR-140-5p
- hsa-miR-424-5p
- hsa-miR-6801-3p
- hsa-miR-3151-5p
- hsa-miR-126-3p
- hsa-miR-128-1-5p
- hsa-miR-15a-5p
- hsa-miR-345-3p
- hsa-miR-17-5p
- hsa-miR-6748-3p
- hsa-miR-16-5p
